Organism: Drosophila melanogaster
Source: FlyBase gene groups

Members (3):
- Naa15-16 (N(alpha)-acetyltransferase 15/16)
- san (separation anxiety)
- vnc (variable nurse cells)

Gene group: N-terminal acetyltransferase a complex (NATA)
Identifier: FBgg0000644
Parent terms: subgroup of N-terminal acetyltransferase complexes (NAT-CPX)
